Curated Gene Ontology annotations of one organism
Evidence codes: EXP inferred from experiment; IDA direct assay

UDP-glucosyltransferase activity (molecular function, GO:0035251)
- GT4A (Nuatigenin 3-beta-glucosyltransferase): enables, IDA PMID:15821879

nuatigenin 3-beta-glucosyltransferase activity (molecular function, GO:0047248)
- GT4A: enables, EXP PMID:15821879

saponin biosynthetic process (biological process, GO:0016135)
- GT4A: involved in, IDA PMID:15821879

Organism: Solanum aculeatissimum
